# dermatitis

Organism: Homo sapiens
Source: Harmonizome dataset GeneRIF Biological Term Annotations
Set type: biological term
Association: gene-biological term associations from literature-supported statements describing functions of genes
Measurement: association by literature curation

A skin disease characterized by itchy, erythematous, vesicular, weeping and crusting patches of skin. (Human Disease Ontology, DOID_2723)

Genes (254):
JAK2, FCER1G, IL12A, SERPINB4, S100A11, LCE3B, HTR1A, DOCK8, MBL2, FLG, HNMT, CALML5, TGM5, NPSR1, SEMA3A, CCR3, IL32, IL25, IL13, STAT6, TGM3, VDR, BCL3, TLR2, TP63,
PCDH1, IL37, APLN, SMAD2, IRF7, CKLF, CYSLTR2, CCL11, IL9R, S100A7, DEFB103B, IL4R, ARG1, PDYN, TNFRSF14, GSTT1, VIP, CXCL9, CXCL12, TBC1D4, MYO9B, CMKLR1, CCL19, BCL2A1, CASP14,
HMOX1, CARD8, MSMO1, IL31, CXCL11, MMP3, REL, GSTM1, AHR, CD14, NPY, CSF2, ADAM33, CD4, NGFR, CYP26B1, IL17C, IL17F, IL17A, CALCA, PTGDR2, PPARG, C3, TMEM79, CAMP,
IL10, IRF2, TNF, XRCC1, TNFSF18, HSPD1, IL5, SPRR1A, TRPA1, RNASE3, VEGFA, NAMPT, CCL17, IL6R, IL1RN, NGF, IFNA2, IL7R, RNASE2, NAT2, MIR146A, ITGB4, TLR4, CYP2E1, MMP9,
BLMH, FLT4, ITCH, CSTA, FLG2, AKR1C3, LORICRIN, DNMT1, IVL, SMPD1, MS4A2, ADH1B, BDNF, SMPD2, ENO1, CXCR3, HLA-B, ALDH1A1, CCL24, IL33R, DCD, DEFB4A, SMAD3, NOD2, LAMA3,
TRPC6, CXCL10, IL2RA, PF4, NLRP3, FCER1A, EPX, IL1A, MMP2, APOC1, IL4, TNFRSF18, CASP3, TBXA2R, JAK1, PELI1, F2RL1, CLDN1, CTSS, CCL28, EGFR, PSIP1, IL15, IL18, PRG2,
IFNG, IL33, IL12RB2, IRF3, MIF, IFNL1, TSLP, STAT3, ITGB1, ANOS1, SLC6A4, IL22, IGHA1, CYSLTR1, TGM2, CRH, CCL5, NAT1, SPINK5, TRPV3, IL13RA1, TNFSF12, SELE, CCL26, PTGDR,
TGM1, CRHR1, DEFB1, ANXA2, DPP4, UCHL1, IL9, ENPP2, ATP2C1, CYP1A1, ALDH2, SELP, PPARA, SPP1, TGFB1, COL6A5, HAS3, ORAI1, HAVCR1, ACE, CTSE, IRAK3, IL31RA, ADM2, NLRP1,
TIMP1, IGFBP1, CTLA4, APOA1, CCL27, ITGB3, TIRAP, SELL, CCL23, HRH4, ABCA1, IGHE, CX3CR1, TNFSF14, ERBB2, CDKN1A, CCL18, IL13RA2, ADAM10, IL21, TAC1, IL12RB1, FADS2, TGM6, TNFSF8,
GRP, NTN4, CCL13, IL1B, IL12B, CDH1, SQSTM1, BCL11B, KITLG, SOCS3, HTR2A, ADH1C, EDNRB, NTRK1, RELA, LCE3C, GSTP1, CCL22, FABP5, CFLAR, ALB, FOXP3, CCR4, MIR155, CX3CL1,
KLK7, IL16, CLDN4, PPBPP1
